# Arachidonate metabolism

Organism: Homo sapiens
Source: Harmonizome dataset Reactome Pathways 2024
Set type: pathway
Association: protein-pathway associations from curated pathways
Measurement: association by literature curation

Genes (59):
CYP1B1, HPGDS, CYP4F3, LTC4S, CYP1A2, FAAH2, CYP4B1, ALOX15B, GPX4, GGT5, DPEP2, AKR1C3, PTGS2, FAAH, CYP4A11, DPEP1, PTGS1, PON3, GPX1, CYP2C8, CYP2U1, SLC27A1, PTGIS, CYP2C9, PTGR1,
PON2, ALOX12B, LTA4H, PTGES, CYP1A1, PTGES3, TBXAS1, CBR1, ALOX5AP, CYP2C19, HPGD, CYP4F2, CYP4F22, PRXL2B, CYP2J2, CYP4A22, GGT1, ALOX5, GPX2, PTGES2, ALOX12, ALOX15, ALOXE3, CYP4F11, EPHX2,
PTGR2, CYP8B1, PTGDS, PON1, PLA2G4A, MAPKAPK2, ABCC1, AWAT1, CYP4F8

Link: https://reactome.org/PathwayBrowser/#/R-HSA-2142753
